Charcot-Marie-Tooth disease type 2D
Rattus norvegicus, Alliance of Genome Resources disease annotations

A Charcot-Marie-Tooth disease type 2 that has material basis in mutation in the GARS1 gene.

Identifier: DOID:0110164
Synonyms: autosomal dominant Charcot-Marie-Tooth disease type 2D; Charcot-Marie-Tooth disease, axonal, Type 2D; Charcot-Marie-Tooth disease, neuronal, Type 2D; Charcot-Marie-Tooth neuropathy, type 2D; CMT2D
Parent terms: is a Charcot-Marie-Tooth disease type 2; is a autosomal dominant disease
Evidence codes: IEA electronic annotation

Associated genes (1):
- Gars1 (glycyl-tRNA synthetase 1): implicated via orthology, IEA based on GARS1 (Hsa), GRS1 (Sce), Gars1 (Mmu), GlyRS (Dme)
